# ZNF716

Organism: Homo sapiens
Source: miEAA, NPInter mature

microRNAs (8):
hsa-miR-130a-3p, hsa-miR-214-3p, hsa-miR-23a-3p, hsa-miR-23b-3p, hsa-miR-3134, hsa-miR-4320, hsa-miR-488-3p, hsa-miR-92a-2-5p
